Organism: Mus musculus
Source: Enrichr library Allen Brain Atlas
Set type: genes expressed above or below the brain average in a brain structure
Resource: http://www.brain-map.org/

Up-regulated or higher (301):
A2ml1, Abcb6, Abhd14a, Abl1, Acap1, Acsm3, Acsm5, Adam20, Adpgk, Adrb1, Afap1l1, Agmat, Akirin1, Amigo3, Ang, Arfgap3, Arhgap17, Arhgap32, Arhgef7, Arl4d, Arpp21, Asgr2, Atg4b, Atg4c, Atoh8,
Atp6v1e2, B9d2, Baz1a, Bcor, Blvrb, Boll, C14ORF79, C17ORF53, C17ORF59, C17ORF89, C3ar1, C3ORF70, Ca4, Ca5a, Cacng3, Calhm6, Cand2, Cav2, Ccdc86, Ccn1, Cd34, Cd3g, Cdh12, Cdk6, Cebpd,
Chchd5, Cldn23, Clec11a, CLEC18B, Clec4f, Coch, Coil, Crnkl1, Crybb1, Csgalnact1, Ctu1, Cuedc1, CXORF56, Cyb5r2, Cyp39a1, Cyth2, Dact2, Dcaf1, Dclk1, Dctn6, Ddx19a, Dhh, Hrh2, Dio2, Dlg1,
Dnai2, Dnajb13, Dnase1l1, Dtwd1, Dusp14, Dusp6, Egln1, Egr2, Egr3, Epha4, Eps8l3, Erf, Fadd, Fbxo41, Fbxo46, Fgf8, Fgr, Fibin, Fiz1, Fmr1, Fos, Fosb, Foxo3, Frmd6, Fst,
Galnt7, Gca, Gdf7, Gipc1, Glcci1, Gna14, Gpa33, Gpam, Gpr132, Gsc2, Gucy1a1, H2az2, Hdac7, Hdx, Heatr3, Heatr5a, Hic1, Hkdc1, Hmx2, Hoxb3, Hoxc12, Hoxd12, Hpgds, Hrh1, Hspb3,
Icam2, Ifitm5, Igfn1, Il1r2, Ing2, Insm2, Irs2, Irx6, Itga4, Jsrp1, Kcnb1, Kcnq5, KIAA1107, KIAA1244, KIAA1549L, Klf5, Ldaf1, Lin7a, Lmtk2, Lpar5, Lrrc56, Lrrk1, Ltb, Mad2l2, Mall,
Gck, Mapk4, Mat2b, Mcl1, Mertk, Mical1, Mmgt1, Mphosph6, Mpig6b, Mrpl55, Mst1r, Mybl1, Myl2, Myrip, Nadk, Naxe, Ncapg, Ndufaf3, Nectin3, Neil3, Nemp1, Nfatc4, Nherf4, Nlk, Nmd3,
Nmrk2, Noc4l, Npnt, Nptx2, Nr4a1, Nr4a3, Nrtn, Nudt17, Oplah, Opn1sw, Or13a1, Or14j1, Or1b1, Or52b4, Or6a2, Ovch2, Pak5, Pak6, Pcdhb4, Pcsk1, Pde8b, Pdk1, Pdp1, Pdzrn3, Per1,
Per2, Pigh, Pim3, Pitx3, Pla2g2e, Plekha4, Ppp1r3b, Prag1, Prkx, Prrg3, Psmg3, Ptgfrn, Ptgs2, Raph1, Rars2, Rassf3, Rbm22, Rfc5, Rfx4, Rgmb, Rgs13, Rhcg, Rnaseh1, Rnf214, Rorb,
Rpp25, Rptn, Rragd, Rxrg, Satb2, Scarf1, Sdf2l1, Sdr42e1, Sema3g, Septin1, Septin8, Sinhcaf, Slamf6, Slc14a2, Slc27a3, Slc27a5, Slc46a3, Slc4a11, Slc6a16, Slc9a5, Slc9a9, Snap29, Sox18, Spag5, Spag6,
Spats2l, Spint1, Spred1, St14, Stard8, Stx1a, Susd4, Tas1r1, Tbc1d1, Tbc1d30, Tdg, Tg, Tgfbr1, Thbs4, Tiparp, Tmem138, Tmem198, Tmem217, Tmem45b, Tmem86a, Tmod4, Tnfrsf11a, Tnfrsf13b, Tnrc18, Toe1,
Tomm40, Trib1, Trpv2, Ttll11, Tyrp1, Ubtd2, Unc13c, Usp44, Utp25, Vgll4, Vip, Wnt10a, Wnt9a, Xab2, Yy1, Zbed3, Zbtb16, Zbtb45, Zdhhc8, Zfp37, Zfp428, Zfp451, Zfp771, ZNF282, ZNF334,
ZNF606

Down-regulated or lower (300):
Dis3l, Samhd1, Crat, Sigirr, Cryab, Ecsit, Slc25a17, Tbxas1, Oprl1, Ift52, Pik3ip1, Ncoa7, Gnl3l, Igdcc4, Raf1, Pbx3, Dennd1b, Tslp, Ntf5, Tyk2, Cdk18, Ndufa6, Trp53, Nfyc, MZT2A,
Nit2, Disp2, Dnajc18, Cd99l2, Mylk, Tmem63a, Sema6a, Fads1, Wscd1, Gjc3, Abcc12, Kctd9, Coq7, Usp54, Lhfpl3, Abhd4, Gtf2ird1, Rpp21, Elp3, Timcc, Cab39l, Hpf1, Hes7, Gtf2i, Pdk3,
Abcd3, Anln, Tkt, Ca2, Nr1d2, Rassf2, Mrps5, Bcl2l12, Ccna2, S100b, Slc25a5, Dnai7, Cr1l, Carhsp1, Ddr1, Pnpo, Tmem106c, Adcyap1r1, Ndufs3, Ech1, Prune2, Gstp1, Pnpla2, Arrdc1, Abca2,
Lrrc49, Zfp30, Gramd2b, Pgm1, C20ORF27, Fstl1, Akap8, Ndufb8, Qki, Mmp15, Tgds, Apool, Slc39a12, Arhgef10, Gpr137, Prr18, Gabarap, P4ha2, Atp2a2, Ghitm, Ppp4c, Uso1, Lypd3, Bpnt2, Lsamp,
Inpp4b, Gan, Etnk1, Aamp, Ldhd, Asl, Sar1b, Ppcdc, Thsd1, Stambpl1, C9ORF85, Pik3r3, Eci2, Endod1, Hs6st2, S100a16, Gjb2, Zfp276, Slc5a3, Scand1, Sc5d, Tppp3, Fgfr1, Gtf3c1, Fig4,
Tubb4a, Mag, Isyna1, Rala, Qdpr, S100pbp, Hdac5, Itpk1, Rnf13, Gprc5b, Mrps22, Clca2, Col11a1, Trip11, Glo1, Rbm4, Alms1, Rpl4, Copa, Bzw1, Flt1, Ubr4, Actr5, Adgrg1, Reps1,
Bsg, Hdac3, Ahcyl2, Pkia, Dlk1, Aldh1l1, Pla2g4c, Caprin1, Tnfrsf21, Polr3e, Slc8a3, Cldn11, Elof1, Pacs2, Phgdh, Zbtb7c, Jkamp, Epm2aip1, Selenop, Cachd1, Cd320, Tmem205, Plekha1, Retreg1, Atox1,
Cyp51, Fzd8, Exosc3, Mtss2, Sbno2, Acsl6, Cntn2, Csf1, Abcc2, Rasgrf1, Rasgrp3, Dcaf10, Fdps, Abhd3, Gsto1, Top3a, Npc1, Atp1a2, Pcyt2, Tcta, Rfx7, C20ORF194, Map2k6, Fabp5, Tmem163,
Npr2, Ube3a, Col16a1, Cimap1d, Gmps, Arl2, Slc38a1, St8sia1, Ascc2, Dck, Snap91, Vasp, Cds2, Atp1a4, Cmtm5, Ache, Sez6l2, Pik3c2b, Ncam1, Evi2a, Ethe1, Top1mt, Me1, Pld2, Sema6d,
Tmem94, Fbxl21, Slc33a1, Mobp, Crtc3, Rec8, Pde3a, Dtd1, Bcan, Ostc, Ephb1, Mmachc, Bcat1, Use1, Tmem245, Mpnd, Pcmtd1, Fa2h, Chst2, Adora3, Rpl18a, Sms, Tars2, Plekhh1, Zbtb20,
Dbi, Gatm, Cyb561d2, Gp1ba, Prkn, Limk2, Mpzl1, Gfra1, Rab13, Aarsd1, Fah, Htr2c, Trpm2, Rfk, Mog, Pnpla6, Utp6, Dpysl3, Septin4, Mecp2, Uckl1, Anapc2, Stx16, Msl1, Tspan4,
Tapbp, Isoc1, Vegfb, Espl1, Lrsam1, Fbxl4, Nrsn2, Nbas, Sfrp2, Fkbp3, SERPINB1, Rit1, Hmga1, Ngdn, Slc6a9, Dennd5a, Atp1b3, Nfasc, Asb15, Mospd3, Ndufs1, Col9a1, Sf3a1, Wnt6, Ndrg1

Gene list: Primary visual area, layer 2/3
